Organism: Arabidopsis thaliana
Source: miEAA, GO Annotations indirect mature

microRNAs (1):
ath-miR775

microRNA set: Golgi apparatus (GO:0005794)
